Transcription factor: Ilk (integrin linked kinase)
Species: Mus musculus
Database: TFLink, small-scale evidence

Targets (1):
- Mmp9 (matrix metallopeptidase 9): inferred by curator [TRRUST]; PMID 11114721, 29087512
